Set: RTN4IP1
Species: Homo sapiens
Database: Harmonizome dataset Pathway Commons Protein-Protein Interactions
Description: reticulon 4 interacting protein 1. This gene encodes a novel mitochondrial protein that interacts with reticulon 4, which is a potent inhibitor of regeneration following spinal cord injury. The interaction of reticulon 4 with mitochondrial proteins may provide insight into the mechanisms for reticulon-induced inhibition of neurite growth. [provided by RefSeq, Jul 2008] (NCBI Entrez Gene Database, 84816)
Link: http://www.ncbi.nlm.nih.gov/gene/84816
Set type: interacting protein
Association: protein-protein associations from low-throughput or high-throughput protein-protein interaction data
Measurement: association by data aggregation

Genes (5):
- RTN4 (reticulon 4)
- RTN4R (reticulon 4 receptor)
- WBP11 (WW domain binding protein 11)
- EXOC7 (exocyst complex component 7)
- HNF4A (hepatocyte nuclear factor 4 alpha)
